oxygen binding
Homo sapiens, Harmonizome dataset GO Molecular Function Annotations 2015

Interacting selectively and non-covalently with oxygen (O2). (Gene Ontology, GO_0019825)

Link: http://amigo.geneontology.org/amigo/term/GO:0019825
Set type: molecular function

Genes (46):
ADGB ALB CYGB CYP17A1 CYP19A1 CYP1A1 CYP1B1 CYP26A1 CYP2A13 CYP2A6 CYP2A7 CYP2B6 CYP2C18 CYP2C19 CYP2C8 CYP2C9 CYP2D6 CYP2E1 CYP2F1 CYP2J2 CYP2R1 CYP2S1 CYP2U1 CYP2W1 CYP3A4
CYP3A5 CYP3A7 CYP4B1 CYP8B1 EGLN2 HAAO HBB HBD HBE1 HBG1 HBG2 HBM HBQ1 HBZ HIF1AN MB NGB NOX4 SOD2 TDO2 TH
